# ADP-ribose pyrophosphatase activity

Organism: Arabidopsis thaliana
Source: Gene Ontology annotations
Aspect: molecular function
Evidence codes: IBA biological aspect of ancestor; IDA direct assay

Catalysis of the reaction: ADP-ribose + H2O = AMP + ribose-1-phosphate.

Genes annotated directly (2):
- NUDT7 (MutT/nudix family protein): enables, IDA PMID:16154395; IDA PMID:16774931
- NUDX14 (nudix hydrolase homolog 14): enables, IDA PMID:18815383; IBA

Identifier: GO:0080041
Synonyms: ADP-ribose pyrophosphohydrolase activity
Parent terms: is a ADP-sugar pyrophosphatase activity
